Organism: Homo sapiens
Source: Harmonizome dataset GO Molecular Function Annotations 2025
Set type: molecular function
Association: gene-molecular function associations from curated gene annotations
Measurement: association by literature curation

Genes (15):
ALKBH8, BCDIN3D, FTSJ1, LCMT2, METTL2B, TARBP1, THUMPD2, THUMPD3, TRDMT1, TRMT13, TRMT44, TRMT5, TRMT9B, TYW2, TYW3

Set: tRNA methyltransferase activity
Catalysis of the transfer of a methyl group from a donor to a nucleoside residue in a tRNA molecule. (Gene Ontology, GO_0008175)
Link: http://amigo.geneontology.org/amigo/term/GO:0008175
